Organism: Homo sapiens
Source: Harmonizome dataset GO Biological Process Annotations
Set type: biological process
Association: gene-biological process associations from curated gene annotations
Measurement: association by literature curation

Genes (40):
- EREG (epiregulin)
- TGFA (transforming growth factor alpha)
- EDN1 (endothelin 1)
- UBE2C (ubiquitin conjugating enzyme E2 C)
- BECN1 (beclin 1)
- TNF (tumor necrosis factor)
- DMRT1 (doublesex and mab-3 related transcription factor 1)
- TGFB1 (transforming growth factor beta 1)
- SH2B1 (SH2B adaptor protein 1)
- INS (insulin)
- EDN3 (endothelin 3)
- PDGFRB (platelet derived growth factor receptor beta)
- FGF8 (fibroblast growth factor 8)
- HOXA13 (homeobox A13)
- RB1 (RB transcriptional corepressor 1)
- CUL3 (cullin 3)
- IGF2 (insulin like growth factor 2)
- LRP5 (LDL receptor related protein 5)
- PTEN (phosphatase and tensin homolog)
- RGCC (regulator of cell cycle)
- DRD3 (dopamine receptor D3)
- SMC5 (structural maintenance of chromosomes 5)
- IGF1R (insulin like growth factor 1 receptor)
- IGF1 (insulin like growth factor 1)
- DLGAP5 (DLG associated protein 5)
- PLK1 (polo like kinase 1)
- NUSAP1 (nucleolar and spindle associated protein 1)
- CD28 (CD28 molecule)
- NSMCE2 (NSE2 SUMO ligase component of SMC5/6 complex)
- NEUROG1 (neurogenin 1)
- PHIP (PHIP subunit of CUL4-Ring ligase complex)
- EGF (epidermal growth factor)
- EPGN (epithelial mitogen)
- PDGFB (platelet derived growth factor subunit B)
- INSR (insulin receptor)
- IL1A (interleukin 1 alpha)
- ESPL1 (extra spindle pole bodies like 1, separase)
- BTC (betacellulin)
- AURKA (aurora kinase A)
- IL1B (interleukin 1 beta)

Gene set: positive regulation of mitotic nuclear division
Link: http://amigo.geneontology.org/amigo/term/GO:0045840
